negative regulation of tumor necrosis factor production
Homo sapiens, miEAA, miRPathDB GO Biological process mature

microRNAs (2):
hsa-miR-586 hsa-miR-133a-3p
